Cancer cachexia
Homo sapiens, DisGeNET, all sources

UMLS: C1391732
Class: Neoplastic Process

Score 0.1 to 0.3 (2):
IL6 TNF

Score below 0.1, mostly text-mined (108):
- GHSR (growth hormone secretagogue receptor)
- LIPE (lipase E, hormone sensitive type)
- MAPK1 (mitogen-activated protein kinase 1)
- TRAF6 (TNF receptor associated factor 6)
- DCD (dermcidin)
- ACVR2A (activin A receptor type 2A)
- ACVR2B (activin A receptor type 2B)
- CRK (CRK proto-oncogene, adaptor protein)
- CRP (C-reactive protein)
- MAPK14 (mitogen-activated protein kinase 14)
- HIF1A (hypoxia inducible factor 1 subunit alpha)
- IFNG (interferon gamma)
- CXCL8 (C-X-C motif chemokine ligand 8)
- IL10 (interleukin 10)
- LEP (leptin)
- LIF (LIF interleukin 6 family cytokine)
- MC4R (melanocortin 4 receptor)
- PTHLH (parathyroid hormone like hormone)
- CCL2 (C-C motif chemokine ligand 2)
- SELP (selectin P)
- STAT3 (signal transducer and activator of transcription 3)
- VDR (vitamin D receptor)
- AIMP2 (aminoacyl tRNA synthetase complex interacting multifunctional protein 2)
- GRAP2 (GRB2 related adaptor protein 2)
- AHSA1 (activator of HSP90 ATPase activity 1)
- SMUG1 (single-strand-selective monofunctional uracil-DNA glycosylase 1)
- RNF19A (ring finger protein 19A, RBR E3 ubiquitin protein ligase)
- POLDIP2 (DNA polymerase delta interacting protein 2)
- CLEC1B (C-type lectin domain family 1 member B)
- TLR7 (toll like receptor 7)
- FBXO32 (F-box protein 32)
- ADRB1 (adrenoceptor beta 1)
- AGT (angiotensinogen)
- AKT1 (AKT serine/threonine kinase 1)
- ALB (albumin)
- AR (androgen receptor)
- ARHGDIB (Rho GDP dissociation inhibitor beta)
- AZGP1 (alpha-2-glycoprotein 1, zinc-binding)
- CALR (calreticulin)
- CSF3 (colony stimulating factor 3)
- EPHB2 (EPH receptor B2)
- FOXO3 (forkhead box O3)
- MTOR (mechanistic target of rapamycin kinase)
- GCG (glucagon)
- MSTN (myostatin)
- GH1 (growth hormone 1)
- GHRH (growth hormone releasing hormone)
- GSK3B (glycogen synthase kinase 3 beta)
- HCRT (hypocretin neuropeptide precursor)
- HSPA4 (heat shock protein family A (Hsp70) member 4)
- HSP90AA1 (heat shock protein 90 alpha family class A member 1)
- IGF1 (insulin like growth factor 1)
- IGF1R (insulin like growth factor 1 receptor)
- IGFBP3 (insulin like growth factor binding protein 3)
- IL1A (interleukin 1 alpha)
- IL1RN (interleukin 1 receptor antagonist)
- IL4 (interleukin 4)
- IL13 (interleukin 13)
- IL15 (interleukin 15)
- CXCL10 (C-X-C motif chemokine ligand 10)
- JAK2 (Janus kinase 2)
- KRT10 (keratin 10)
- LBP (lipopolysaccharide binding protein)
- LCN2 (lipocalin 2)
- MMP2 (matrix metallopeptidase 2)
- MMP9 (matrix metallopeptidase 9)
- MYD88 (MYD88 innate immune signal transduction adaptor)
- NPY (neuropeptide Y)
- OSM (oncostatin M)
- PAK1 (p21 (RAC1) activated kinase 1)
- PAX7 (paired box 7)
- PDK4 (pyruvate dehydrogenase kinase 4)
- PLIN1 (perilipin 1)
- MAP2K1 (mitogen-activated protein kinase kinase 1)
- PTGS2 (prostaglandin-endoperoxide synthase 2)
- RARRES2 (retinoic acid receptor responder 2)
- REN (renin)
- BRD2 (bromodomain containing 2)
- CXCL12 (C-X-C motif chemokine ligand 12)
- TGFB1 (transforming growth factor beta 1)
- TLR4 (toll like receptor 4)
- TWIST1 (twist family bHLH transcription factor 1)
- UCP2 (uncoupling protein 2)
- XBP1 (X-box binding protein 1)
- CXCR4 (C-X-C motif chemokine receptor 4)
- FADD (Fas associated via death domain)
- TSC22D1 (TSC22 domain family member 1)
- GDF15 (growth differentiation factor 15)
- FST (follistatin)
- TNFSF13B (TNF superfamily member 13b)
- CSPG5 (chondroitin sulfate proteoglycan 5)
- NMU (neuromedin U)
- BRD4 (bromodomain containing 4)
- SLC39A14 (solute carrier family 39 member 14)
- RMC1 (regulator of MON1-CCZ1)
- ANGPTL4 (angiopoietin like 4)
- PNPLA2 (patatin like domain 2, triacylglycerol lipase)
- ACE2 (angiotensin converting enzyme 2)
- TSC22D4 (TSC22 domain family member 4)
- TRIM63 (tripartite motif containing 63)
- DNER (delta/notch like EGF repeat containing)
- TRIM69 (tripartite motif containing 69)
- TICAM1 (TIR domain containing adaptor molecule 1)
- VLDLR-AS1 (VLDLR antisense RNA 1)
- MIR27A (microRNA 27a)
- MIR27B (microRNA 27b)
- MIR378A (microRNA 378a)
- TRAP
